Gene set: GOBP_NUCLEAR_MEMBRANE_ORGANIZATION
Species: Homo sapiens
Database: MSigDB 2026.2.Hs, GO biological process
Description: nuclear membrane organization
Exact source: GO:0071763

Members (44):
AKAP8L, ANKLE2, ATR, BANF1, BROX, CDK1, CHMP1A, CHMP1B, CHMP2A, CHMP2B, CHMP3, CHMP4A, CHMP4B, CHMP4BP1, CHMP4C, CHMP5, CHMP6, CHMP7, CTDNEP1, DCTN1, EMD, GPER1, LEMD2, LPIN1, NEK6,
NEMP1, PADI4, PLK1, PRKCA, PRKCB, RCC1, REEP3, REEP4, SIRT2, SPAST, TARDBP, TMEM43, TOR1A, TOR1AIP1, TOR1B, UBE2I, VPS4A, VPS4B, VRK1
